GO term: peptide binding
Species: Gallus gallus
Database: Gene Ontology annotations
Description: Binding to a peptide, an organic compound comprising two or more amino acids linked by peptide bonds.
Identifier: GO:0042277
Parent terms: is a binding
Child terms with annotated genes: amyloid-beta binding (44); peptide antigen binding (15); neuropeptide binding (17)
Aspect: molecular function
Evidence codes: IBA biological aspect of ancestor; IEA electronic annotation

Genes annotated directly (1):
- TMEM158 (transmembrane protein 158): enables, IBA

Genes annotated directly: enables, IEA (11):
BDKRB1, CRIP1, FURIN, GPR37, GPR37L1, HSP90AB1, IDE, NLN, NPR3, PCSK5, RXRA

Further genes annotated to more specific terms (74):
A0A8V0X012, A0A8V0X070, A0A8V0X2H1, A0A8V0X7Y5, A0A8V0X9R3, A0A8V0XC95, A0A8V0XU00, A0A8V0Y6Q2, A0A8V0YDX3, APBA1, APBA2, APBA3, APBB1, APBB2, APOA1, B2M, BACE1, BLB1, BLB2, CALCR, CD36, CD74, CHRNA7, CLSTN1, CLU,
COL25A1, CRYAB, DHCR24, DLGAP3, DMA, DMB1, DMB2, EPHB2, FBXO2, FZD4, GPR1, GPR149, GPR171, GSAP, INSR, ITGA2, ITGB2, ITM2A, ITM2B, ITM2C, LDLRAD3, LDLRAP1, LOC121107545, MAML1, MC3R,
MC4R, MCHR1, MHCY2B1, MHCY2B2, MHCY2B7, NMUR1, NMUR2, NPBWR1, NPBWR2, OPRD1, OPRK1, OPRL1, P23068, PFDN4, PFDN5, PFDN6, SCARB1, SORL1, SSTR3, SSTR5, TAP1, TAP2, TGFB2, TM2D1
